GO term: GDP metabolic process
Species: Drosophila melanogaster
Database: Gene Ontology annotations
Description: The chemical reactions and pathways involving GDP, guanosine 5'-diphosphate.
Identifier: GO:0046710
Synonyms: GDP metabolism
Parent terms: is a purine ribonucleotide metabolic process; is a purine ribonucleoside diphosphate metabolic process
Child terms with annotated genes: GDP biosynthetic process (1)
Aspect: biological process
Evidence codes: IEA electronic annotation

Genes annotated directly (2):
- dlg1 (discs large 1): involved in, IEA
- sdt (stardust): involved in, IEA

Further genes annotated to more specific terms (1):
- CG11811 (uncharacterized protein)
